GO0006953 acute phase response
Homo sapiens, miEAA, miRWalk GO mature

microRNAs (48):
hsa-miR-34a-5p, hsa-miR-186-5p, hsa-miR-26b-5p, hsa-miR-221-3p, hsa-miR-142-3p, hsa-miR-155-5p, hsa-miR-324-3p, hsa-miR-92a-3p, hsa-miR-125b-5p, hsa-miR-1226-3p, hsa-miR-744-5p, hsa-miR-18a-3p, hsa-miR-20b-5p, hsa-miR-149-5p, hsa-miR-615-3p, hsa-miR-324-5p, hsa-miR-337-3p, hsa-let-7f-5p, hsa-let-7b-5p, hsa-miR-98-5p, hsa-miR-421, hsa-miR-99a-5p, hsa-miR-26a-5p, hsa-miR-23a-3p, hsa-let-7e-5p,
hsa-miR-93-5p, hsa-let-7a-5p, hsa-miR-16-5p, hsa-miR-193a-5p, hsa-miR-9-5p, hsa-miR-132-3p, hsa-miR-21-5p, hsa-miR-25-3p, hsa-miR-22-3p, hsa-miR-200c-3p, hsa-miR-365a-3p, hsa-miR-335-5p, hsa-miR-423-5p, hsa-miR-20a-5p, hsa-miR-93-3p, hsa-miR-375-3p, hsa-miR-200b-3p, hsa-miR-1-3p, hsa-miR-23b-3p, hsa-miR-10a-5p, hsa-miR-138-5p, hsa-miR-124-3p, hsa-miR-1229-3p
